Organism: Homo sapiens
Source: Alliance of Genome Resources disease annotations
Evidence codes: IEA electronic annotation

Associated genes (1):
- MITF (melanocyte inducing transcription factor): implicated via orthology, IEA based on Mitf (Mmu)

Disease: ocular albinism with sensorineural deafness
An ocular albinism that is characterized by deafness and vestibular dysfunction and has material basis in digenic inheritance of a mutation in the transcription factor gene MITF on chromosome 3p13 and in the tyrosinase TYR gene on chromosome 11q14.3 that MITF regulates.
Identifier: DOID:0090100
Synonyms: autosomal recessive Waardenburg syndrome type 2, with ocular albinism; autosomal recessive Waardenburg syndrome type II, with ocular albinism; deafness and ocular albinism; digenic Waardenburg syndrome/albinism; digenic Waardenburg syndrome/ocular albinism; digenic Waardenburg syndrome type 2A with ocular albinism
Parent terms: is a ocular albinism 1; is a autosomal dominant disease; is a digenic disease; is a sensorineural hearing loss
